ZNF696 (zinc finger protein 696)
Homo sapiens, ChEA3 tissue library, lung

Content: genes co-expressed with the factor in samples of this tissue

Co-expressed genes (300):
WDR4, CCDC137, DDX31, AURKB, MECR, TROAP, DDX27, DHX37, CHTF18, DNAJC11, NOC2L, CDCA3, DAP3, PPAT, GBX2, EXOSC3, CTPS1, DDX12P, ADCK5, NOP2, VAX2, RTEL1, CDC6, TRAIP, HJURP,
DBF4B, PYCR3, SMG5, LRPPRC, C8orf33, CTB-60B18.22, SACK1D, RCC1, PTCD3, RFC5, RAD54L, RPS6KB2, RP11-474G23.1, CKS1B, CDCA2, UFSP1, CCDC142, REXO4, AJM1, WDR70, CTD-2139B15.1, PITX3, AC145212.1, AC006538.4, FANCA,
KHDC4, OR10AE3P, RP11-475E11.9, DIAPH3, CLNS1A, RRP9, PUS1, FANCG, CALR3, ATXN7L2, RP11-22B23.1, PUS7, HAPLN2, RRM2, RNF121, UBE2S, KIFC1, BRME1, MELK, SDHAF4, ANAPC7, RAD51AP1, POLR2D, RP11-49P4.7, PKMYT1,
UBE2T, ZNF786, PPAN, TEKT4P2, CTU2, AC006486.9, ADGRF3, UBE2C, MYBBP1A, FLAD1, NDOR1, KCTD13, ACAD9, TEDC1, OR8B9P, GPHN, BCL2L12, EMG1, AC005307.3, RP11-109L13.5, REEP4, CDCA8, ISL2, DDN, TRMT10C,
NOM1, RFC3, GAPDH, NUP35, FBXL6, MAP3K14, ANKRD63, RPS21, ELAC2, ALG8, MMP17, AC141586.5, KIF4B, NOP58, RBM15, AF131216.1, GART, PPIA, PDSS1, BYSL, POLQ, GARIN5A, RP5-862P8.3, H2BC13, CEP85,
PFDN6, PSMD1, CLTA, KLF2P3, CT62, SRSF2, GSS, TOP1MT, BUB1, C19orf81, UTP14A, UNCX, CTB-14A14.2, RMND1, PMS2P1, BOLA2P1, RP11-77K12.1, TRMT61A, H2AC3P, USP39, IQGAP3, MSH2, PEX14, CENPP, MCIDAS,
WRAP53, MYO19, HYLS1, ZNF282, TFAP2A, HNRNPAB, RAD1, SNRPA, C5orf34, RP11-977G19.10, WDR62, RAE1, ADRA2C, EZH2, CPSF4, ZNRF2P3, AC004987.10, SPAG4, TRAP1, SNRPF, KREMEN2, METTL1, NANOGNBP3, VARS1, TEDC2,
RHEBL1, SYCE1L, HSF1, ABCC11, ABCF1, TAF13, ALYREF, WDR77, PHOSPHO2, NOL11, RRP7BP, CIP2A, TONSL, CPNE1, SART3, TRIM37, POLR1B, PANK4, GATA4, CIAO1, ISYNA1, IGHMBP2, RUVBL1, DAMA-236L13.20, THOP1,
EXOSC2, AURKA, RP11-262H14.5, MRPS30, RBM19, MRPL12, PWP2, FAHD2A, HCG4P5, PPIH, H2AC10P, THUMPD2, H4C16, HNRNPA2B1, FOXL2, NCAPH, TIGAR, KCNQ5, CTD-2583A14.10, TIMM44, AFG3L2, PMS2P4, HOXD11, AC018712.2, HROB,
CACTIN, LLNLR-304A6.2, DNAAF19, ACTR5, SLC45A1, GFM1, COA4, RIOK1, FBF1, DLGAP5, MNAT1, SLC5A6, TXNL4A, TCHH, MAD2L1, QSOX2, CLPB, TOE1, ZNF775, USP14, LNP1, TATDN1, WDR3, RP11-96L14.8, DDX11,
OTUD6B, CCR10, GPATCH1, ARHGEF39, SSB, SEMA4D, H3C8, MCM10, TK1, INO80B, ALKBH1, RP1-169K13.3, WDR46, HGS, L3HYPDH, NLE1, INCENP, SPC24, IPO4, SUV39H2, GEMIN2, RP11-33B1.1, SHC1, ABCB8, AUP1,
DHX35, VSIG8, H2BC7, NCAPG2, EMC9, ST7L, CROCCP2, ALOX12B, RBM14-RBM4, CHTOP, PRDM13, CDC45, TEAD4, PSMC3IP, TAF2, G2E3, FASTKD4, PRIM1, TSACC, SLX9, NAA10, ZNF707, TAF15, GPS1, TWNK
